# FOXD4L1 (forkhead box D4 like 1)

Organism: Homo sapiens
Source: ChEA3 tissue library, brain
Content: genes co-expressed with the factor in samples of this tissue

Co-expressed genes (300):
VCX, HCST, CRYGEP, RP11-91A18.1, FTLP19, AC009474.2, RP11-74B21.1, AC007618.3, RP11-728C8.1, CTD-2036J7.1, FOXD4, RP11-676F20.2, CEACAMP1, RP11-49C9.2, RP5-882O7.4, INKA1, DNAJA1P4, CFAP96, DDX50P2, PI4K2B, MTCO3P27, POPDC1, RPS6KA1, RP11-209A2.1, CTD-2012J19.2,
GOT2P3, LYPLA1P2, RP11-1134I14.4, CTB-79E8.3, RP5-884C9.3, RP11-269M20.1, HEYL, SMAD7, RPS23P2, FNDC9, INCA1, RP11-120J4.1, RP11-24M17.3, AC097523.1, KLF16, IDI2, KRT17P4, AC008753.3, AC226119.4, LRRC52, NANOGP2, AC005559.3, ZNF212, RNASE4, AC092641.2,
RP1-69B13.2, RPL7AP61, RCE1, HYAL2, HNRNPA1P25, FAM43A, CTC-559E9.6, PA2G4P2, BOD1P2, RP11-359P18.5, ZNF324, KRT18P41, RP11-83M16.3, GYG1P1, GYG1P3, AC079780.3, MTND1P9, CES2, AF228730.13, GPRASP2, MST1, HEMK1, MPP7, PMS2P10, SRD5A3,
CICP13, RAB23, ACOX3, LYPLAL1, RPL37AP8, RP11-434D12.1, RP11-346D6.4, HNRNPA1P9, LRFN3, ACTR3BP3, BRF2, BCL3, WASF2, PBX4, CXorf58, RPSAP3, ING5, RP11-313E4.1, CCL26, RP11-260N14.1, FBXW4P1, BIN2P1, SHROOM2, RPS18P13, PARN,
CTD-2530H12.5, RP11-435F13.2, KRTAP5-4, IGHVII-44-3, EPGN, RP11-256G5.1, RP11-666A1.7, MED15P5, NUP210L, GSTA8P, KRT16P3, SPATA31D2P, LINC01556, ZNF79, PRAC1, MCAT, LIPC, AC087350.1, UPK2, YWHAZP7, TMEM63B, RPL19P21, FBF1, PELP1, MYL5,
SMAD1, CYP21A2, PABPN1L, GK2, ADAMTS18, PPIAP23, SSTR4, CRYBA4, CORT, CFAP410, ABHD11, LYSET, RXFP4, AGBL4, CTD-2012J19.1, TMSB10P1, AC003002.4, ASTL, ARL14, RP1-102E24.1, DUSP3, TXNP3, TMEM14DP, OR7E163P, MKRN2OS,
CTD-2083E4.5, SLC49A3, SLC44A3, PIM3, MTND6P15, RPAP3, RBMX2P2, HSH2D, TLCD4-RWDD3, AC067940.1, CTD-2651B20.5, RPL24P2, RP11-703I16.3, AGBL2, CTD-3088G3.8, GLULP4, SLC9B1, HM190170.1, EOGT, FTH1P4, JADE3, RECQL4, RP11-54F2.1, MTRNR2L2, AC115115.4,
AC108448.2, NREP, MTCO1P22, NCR3LG1, MICALL1, BRI3BP, RP11-77O7.1, FTCD, SLC9A5, CALM2P1, MNS1, DNAJC12, RP11-68D16.2, LRRC37A11P, RP11-11L12.2, ZNF302, RPL21P75, ZNF385A, PNPLA3, NAMPTP2, TPTE2, NR1H3, AC073476.1, FDX2, TP53I13,
YWHABP2, AC011290.5, FBXW8, OR10AB1P, BTN3A2, MUC2, DPP9, PRRG1, B3GALT6, IGSF22, THAP4, LTO1, GALNTL5, DCAF11, PGAP6, CTD-2575K13.6, C10orf55, FAM8A1, GID4, UBE2SP2, TMEM238, RP3-452M16.1, AMZ2, SMIM13, RPSAP70,
SAV1, GAGE2E, C1orf54, RP5-1116H23.1, SPRR2E, ARHGEF18, SRGAP3, AC018463.4, CDK16, CD28, CT476828.21, CT476828.5, BRPF3, GALE, SPDYE10, SCCPDH, RBPJL, HSD11B2, LA16C-60G3.8, GMPSP1, FAUP1, DCAF12, SMPD1, C15orf61, NCLN,
MPRIPP1, FMO6P, RBM33, PKIA, CTD-2228K2.2, RPL21P11, EXOSC1, COL6A4P1, MRPS35, NPM1P17, RPL32P9, DUSP7, HTR6, DDTL, RP11-312J18.3, CT45A3, TCF19, LRRFIP2, TEN1-CDK3, GPHN, BCR, PRR9, MIR1915HG, RPIA, PAQR5,
RP11-350D17.3, CCAR2, MCM5, H4C12, RAB5C, ANTXR2, HPS3, ACTG1P23, TTC28, KCNC4, AL132640.1, FRMPD3, SDSL, TYK2, PKN3, BACH2, NIPA2, NCAPD2P1, ZNF100, NMNAT3, MED19, ESR2, UBE2M, DAW1, HOXA3
